Organism: Homo sapiens
Source: LncTarD

Positively regulated targets (120):
- FGF9 (fibroblast growth factor 9): Ovarian cancer, ceRNA(miR-365), cell proliferation(+);angiogenesis(+); PMID 33545926
- POU5F1 (POU class 5 homeobox 1): Non-small cell lung cancer, cell stemness(+);biomarker(+);WNT signaling pathway(+);cell proliferation(+);apoptosis process(-);cell cycle(+); PMID 30291867
- THBS1 (thrombospondin 1): Sepsis, ceRNA(miR-370-3p), inflammatory response(+);apoptosis process(+);cell proliferation(-); PMID 31957847
- PIK3R1 (phosphoinositide-3-kinase regulatory subunit 1): Gastric cancer, ceRNA(miR-497-5p), cell proliferation(+);cell growth(+);apoptosis process(-); PMID 31486491
- SLC26A2 (solute carrier family 26 member 2): Asthma, ceRNA(miR-9-5p), cell proliferation(-); PMID 34427073
- AKT1 (AKT serine/threonine kinase 1): Cerebral ischemia-reperfusion injury, apoptosis process(+); PMID 33184298
- E2F3 (E2F transcription factor 3): Non-small cell lung cancer, ceRNA(miR-377-3p), oncogenic role(+); Melanoma, ceRNA(miR-495-3p), cell proliferation(+);cell migration(+);cell invasion(+);cancer progression(+); PMID 27351135, 31173352
- IL6 (interleukin 6): Hepatocellular carcinoma, cancer progression(+); PMID 30377567
- BZW1 (basic leucine zipper and W2 domains 1): Malignant glioma, ceRNA(miR-98-5p), cell proliferation(+); PMID 33393590
- GLI1 (GLI family zinc finger 1): Diffuse large b-cell lymphoma, ceRNA(miR-34b-5p), cell proliferation(+);apoptosis process(-);tumorigenesis(+); PMID 32206038
- ESR1 (estrogen receptor 1): Fatty liver disease, steatosis(-); PMID 31062612
- SIRT1 (sirtuin 1): Colorectal cancer, ceRNA(miR-34a), cell proliferation(+);cell viability(+);cell invasion(+);WNT/beta-catenin signaling pathway(+);cell growth(+);cell metastasis(+); PMID 30312725
- RELA (RELA proto-oncogene, NF-kB subunit): Pancreatic ductal adenocarcinoma, ceRNA(miR-302a-3p), cell proliferation(+);cell migration(+); PMID 30362505
- CCND1 (cyclin D1): Osteosarcoma, ceRNA(miR-34c), chemoresistance(+); Triple-negative breast cancer, cell proliferation(+);cell cycle(+); PMID 29654165, 30894512
- MMP9 (matrix metallopeptidase 9): Non-small cell lung cancer, cell stemness(+);biomarker(+);WNT signaling pathway(+);cell proliferation(+);apoptosis process(-);cell cycle(+); PMID 30291867
- ZEB1 (zinc finger E-box binding homeobox 1): Breast cancer, ceRNA(miR-448), cancer progression(+);cell growth(+);cell migration(+);cell invasion(+); Nasopharynx carcinoma, ceRNA(miR-204-5p), epithelial to mesenchymal transition(+);radioresistance(-); PMID 29323713, 27020592
- SPAG9 (sperm associated antigen 9): Anaplastic thyroid carcinoma, ceRNA(miR-9-5p), chemoresistance(+);cell proliferation(+);cell invasion(+);apoptosis process(-);cell autophagy(-); PMID 31485599
- CDK14 (cyclin dependent kinase 14): Malignant glioma, ceRNA(miR-107), cancer progression(+); PMID 30480816
- RUNX2 (RUNX family transcription factor 2): Prostate cancer, ceRNA(miR-205-5p);interact with protein, cell proliferation(+);cell metastasis(+); PMID 34459124
- NRAS (NRAS proto-oncogene, GTPase): Malignant glioma, ceRNA(let-7e), tumorigenesis(+); PMID 27556696, 26306906
- SLC7A11 (solute carrier family 7 member 11): Non-small cell lung cancer, chemoresistance(+); PMID 33730930
- AGPS (alkylglycerone phosphate synthase): Lipid metabolic disorder, ceRNA(miR-372-3p), lipid homeostasis(-); PMID 33705959
- MEF2D (myocyte enhancer factor 2D): Endometrial cancer, ceRNA(miR-361), cell metastasis(+);chemoresistance(+);STAT3 signaling pathway(+); PMID 31287002
- SOX4 (SRY-box transcription factor 4): Cervical cancer, ceRNA(miR-133a), cell proliferation(+);cell invasion(+);cell migration(+); PMID 30932200
- ATG12 (autophagy related 12): Myocardial infarction, ceRNA(miR-378a-3p), cancer progression(+); PMID 31904498
- ITGA3 (integrin subunit alpha 3): Tongue squamous cell carcinoma, cell proliferation(+);cell migration(+);cell invasion(+);; PMID 33043343
- VEGFA (vascular endothelial growth factor A): Diabetic retinopathy, cell proliferation(-);apoptosis process(+);inflammatory response(+); Hemangioma, ceRNA(miR-361-5p), cancer progression(+);cell proliferation(+);cell migration(+);apoptosis process(-); Colorectal cancer, ceRNA(miR-205-5p), cancer progression(+);cell proliferation(+);cell migration(+);cell invasion(+); Endometrial cancer, ceRNA(miR-361), cell metastasis(+);chemoresistance(+);STAT3 signaling pathway(+); PMID 32356340, 30928097, 32065361, 31287002
- SOX5 (SRY-box transcription factor 5): Osteoporosis, ceRNA(miR-181a), cell differentiation(-); PMID 31868949
- p-Akt: Lung cancer, AKT/mTOR signaling pathway(+);chemoresistance(+); PMID 30782035
- CCL11 (C-C motif chemokine ligand 11): Allergic rhinitis, inflammatory response(+);apoptosis process(-); PMID 34672863
- CYTH3 (cytohesin 3): Liver fibrosis, ceRNA(miR-148a-3p), fibrotic(-); Liver fibrosis, ceRNA(miR-22-3p), fibrotic(-); PMID 33550894
- MAPK1 (mitogen-activated protein kinase 1): Coronary atherosclerotic heart disease, ceRNA(miR-140-3p), cell viability(+);apoptosis process(-); PMID 32844995
- CBX7 (chromobox 7): Breast cancer, interact with protein, cell proliferation(+);cell invasion(+);cell migration(+); PMID 32273717
- CEP55 (centrosomal protein 55): Colorectal cancer, ceRNA(miR-195-5p), cell proliferation(+);cell invasion(+);cell migration(+);apoptosis process(-); PMID 32749120
- p38: Otitis, ceRNA(miR-495), inflammatory response(+);apoptosis process(+); PMID 34723778
- ATP8B: Triple-negative breast cancer, chemosensitivity(-); PMID 30894512
- GPX4 (glutathione peroxidase 4): Non-small cell lung cancer, chemoresistance(+); PMID 33730930
- HIF1A (hypoxia inducible factor 1 subunit alpha): Osteosarcoma, ceRNA(miR-186-5p), cell proliferation(+);cell invasion(+); PMID 30485482
- MET (MET proto-oncogene, receptor tyrosine kinase): Malignant glioma, ceRNA(miR-449b-5p), cell proliferation(+);cell invasion(+);cell migration(+); PMID 26242266
- EIF4G1 (eukaryotic translation initiation factor 4 gamma 1): Endometrial adenocarcinoma, cell proliferation(+);cell invasion(+);cell migration(+); PMID 27664948
- ABCA3 (ATP binding cassette subfamily A member 3): Acute lymphocytic leukemia, ceRNA(miR-335-3p), prognosis(+);chemoresistance(+); PMID 30639603
- p-mTOR: Lung cancer, AKT/mTOR signaling pathway(+);chemoresistance(+); PMID 30782035
- LEF1 (lymphoid enhancer binding factor 1): Endometrial cancer, ceRNA(miR-146b-5p), cell cycle(+);cell viability(+); PMID 30452118
- SOX9 (SRY-box transcription factor 9): Non-small cell lung cancer, ceRNA(miR-101-3p), cell proliferation(+);cell invasion(+);cell migration(+); PMID 30845377
- SOX2 (SRY-box transcription factor 2): Non-small cell lung cancer, cell stemness(+);biomarker(+);WNT signaling pathway(+);cell proliferation(+);apoptosis process(-);cell cycle(+); Triple-negative breast cancer, cell proliferation(+); PMID 30291867, 30894512
- CDKN3A: Atherosclerotic coronary heart disease, apoptosis process(-);cell proliferation(+); PMID 31352814
- CTNNB1 (catenin beta 1): Breast cancer, cell proliferation(+);epithelial to mesenchymal transition; Non-small cell lung cancer, cell stemness(+);biomarker(+);WNT signaling pathway(+);cell proliferation(+);apoptosis process(-);cell cycle(+); PMID 28338194, 30291867
- CPT1A (carnitine palmitoyltransferase 1A): Breast cancer, ceRNA(miR-107), cell cycle(+);cell invasion(+);apoptosis process(-); PMID 31485672
- MAPK6 (mitogen-activated protein kinase 6): Non-small cell lung cancer, ceRNA(miR-98-5p), cancer progression(+); PMID 29095526
- AQP7 (aquaporin 7): Fatty liver disease, steatosis(+); PMID 31062612
- KCTD20 (potassium channel tetramerization domain containing 20): Glioma, ceRNA(miR-324-5p), cell proliferation(+);prognosis(-); PMID 33982764
- CTBP2 (C-terminal binding protein 2): Esophagus squamous cell carcinoma, ceRNA(miR-129), cell viability(+);cell invasion(+); PMID 29147064
- GSDME (gasdermin E): Colorectal cancer, ceRNA(miR-448), cell pyroptosis(+);cell viability(+); PMID 34476497
- WNT7A (Wnt family member 7A): Endometrial cancer, ceRNA(miR-361), cell metastasis(+);chemoresistance(+);STAT3 signaling pathway(+); PMID 31287002
- GPD1L (glycerol-3-phosphate dehydrogenase 1 like): Osteoarthritis, ceRNA(miR-181a), cell proliferation(+);apoptosis process(+);inflammatory response(+); PMID 31658244
- HOXA13 (homeobox A13): Osteosarcoma, ceRNA(miR-34a-5p), cell proliferation(+);apoptosis process(-); PMID 31044561
- TIMM17A (translocase of inner mitochondrial membrane 17A): Breast cancer, ceRNA(miR-133b), cell migration(+);cell invasion(+); PMID 31344855
- ICAM1 (intercellular adhesion molecule 1): Coronary slow flow, ceRNA(miR-148b-3p), apoptosis process(+);cell proliferation(-); PMID 34135616
- EZH2 (enhancer of zeste 2 polycomb repressive complex 2 subunit): Breast cancer, ceRNA(miR-101-3p), cell proliferation(+); Cholangiocarcinoma, interact with protein, cell growth(+);cell metastasis(+); Gastric cancer, ceRNA(miR-26a;miR-26b), chemoresistance(+);cell viability(+);apoptosis process(-); Endometrial cancer, ceRNA(miR-144-3p), cell proliferation(+);cell invasion(+); PMID 28034643, 29970216, 31617275, 31747378
- CCT6A (chaperonin containing TCP1 subunit 6A): Glioma, ceRNA(miR-152-3p), cell proliferation(+);cell migration(+);cell invasion(+);cell viability(+);apoptosis process(-); PMID 32454145
- GDNF (glial cell derived neurotrophic factor): Colorectal cancer, ceRNA(miR-196a-5p), cell proliferation(+);cell migration(+); PMID 30383193
- HMGA2 (high mobility group AT-hook 2): Breast cancer, ceRNA(miR-211), chemoresistance(-);cell growth(+);cell invasion(+); Prostate cancer, ceRNA(miR-98-5p), cell proliferation(+);cell growth(+);cell invasion(+); PMID 28720546, 31481527
- BMAL1 (basic helix-loop-helix ARNT like 1): Atherosclerosis, apoptosis process(+); PMID 31864078
- USF1 (upstream transcription factor 1): Lung adenocarcinoma, ceRNA(miR-193a-3p), tumorigenesis(+);cancer progression(+); PMID 30036873
- STAT3 (signal transducer and activator of transcription 3): Hepatocellular carcinoma, ceRNA(miR-485), cancer progression(+); Gastric cancer, ceRNA(miR-506), cancer progression(+); Breast cancer, ceRNA(miR-124), cell proliferation(+);cell cycle(+); Rheumatoid arthritis, cell differentiation(+); Cerebral ischemia-reperfusion injury, apoptosis process(+); Atherosclerosis, ceRNA(miR-370-3p), cell proliferation(+);apoptosis process(-);; PMID 29219178, 30377567, 29363783, 31322202, 31119756, 33184298, 34923910
- ATP7A (ATPase copper transporting alpha): Triple-negative breast cancer, chemosensitivity(-); PMID 30894512
- HMGA1 (high mobility group AT-hook 1): Endometrial carcinoma, ceRNA(miR-214-3p), cell growth(+);cell migration(+);cell invasion(+);WNT/beta-catenin signaling pathway(+); PMID 28447190
- TNFRSF1B (TNF receptor superfamily member 1B): Inflammatory bowel disease, inflammatory response(-); PMID 34268386
- TXNIP (thioredoxin interacting protein): Kidney injury, ceRNA(miR-93-5p), apoptosis process(+);cell injury(+); PMID 33885954
- TLR4 (toll like receptor 4): Sepsis-induced liver injury, ceRNA(Let-7a), inflammatory response(+); PMID 31344555
- miR-181b: Congenital heart disease, apoptosis process(+);cell autophagy(+);PI3K/AKT/mTOR signaling pathway(+);JAK1/STAT3 signaling pathway(+); PMID 31853799
- TFR4: Non-small cell lung cancer, chemoresistance(+); PMID 33730930
- WNT4 (Wnt family member 4): Breast cancer, tumorigenesis(+); PMID 27556296
- CDH2 (cadherin 2): Breast cancer, cell proliferation(+);epithelial to mesenchymal transition; PMID 28338194
- MMP7 (matrix metallopeptidase 7): Endometrial adenocarcinoma, cell proliferation(+);cell invasion(+);cell migration(+); PMID 27664948
- FRS2 (fibroblast growth factor receptor substrate 2): Hypertrophic scar, ceRNA(miR-29-3p), fibrotic(+); PMID 34414852
- SP1 (Sp1 transcription factor): Parkinson's disease, ceRNA(miR-519a-3p), cell injury(+); PMID 34508910
- PNPLA2 (patatin like domain 2, triacylglycerol lipase): Hepatocellular carcinoma, ceRNA(miR-124-3p), cell proliferation(+); PMID 29764424
- SPP1 (secreted phosphoprotein 1): Osteoarthritis, ceRNA(miR-181c), cell proliferation(+); PMID 28379604
- HMGB1 (high mobility group box 1): Urinary bladder cancer, ceRNA(miR-410), cell proliferation(+);apoptosis process(-); Lung injury, cell viability(-);apoptosis process(+);inflammatory response(+);cell injury(+); PMID 31734579, 32089649
- KLF3 (KLF transcription factor 3): Lung cancer, ceRNA(miR-1224), cell proliferation(+);cell invasion(+);apoptosis process(-); PMID 31646570
- CLOCK (clock circadian regulator): Atherosclerosis, apoptosis process(+); PMID 31864078
- MMP2 (matrix metallopeptidase 2): Endometrial adenocarcinoma, cell proliferation(+);cell invasion(+);cell migration(+); Non-small cell lung cancer, cell stemness(+);biomarker(+);WNT signaling pathway(+);cell proliferation(+);apoptosis process(-);cell cycle(+); PMID 27664948, 30291867
- MDM2 (MDM2 proto-oncogene): Rheumatoid arthritis, sponge, cancer progression(+); PMID 33042992
- FOXP1 (forkhead box P1): Neuroblastoma, ceRNA(miR-183-5p), cell proliferation(-);cell migration(-);cell invasion(-);ERK/AKT signaling pathway(-); PMID 32693640
- CYP1A2 (cytochrome P450 family 1 subfamily A member 2): Steroid-induced necrosis of femoral head, ceRNA(miR-23b-3p), cancer progression(+); PMID 34595348
- KHSRP (KH-type splicing regulatory protein): Soft-tissue sarcomas, interact with protein, cell migration(+); PMID 32561656
- PROM1 (prominin 1): Non-small cell lung cancer, cell stemness(+);biomarker(+);WNT signaling pathway(+);cell proliferation(+);apoptosis process(-);cell cycle(+); PMID 30291867
- MCL1 (MCL1 apoptosis regulator, BCL2 family member): Multiple myeloma, ceRNA(miR-193a), chemoresistance(+); PMID 29205703
- YY1 (YY1 transcription factor): Rheumatoid arthritis, ceRNA(miR-410-3p), apoptosis process(-);cell proliferation(+);; PMID 32983133
- SMO (smoothened, frizzled class receptor): Hepatocellular carcinoma, ceRNA(miR-503), cancer progression(+);cell viability(+);cell migration(+);cell invasion(+);apoptosis process(+); PMID 33398379
- CD44 (CD44 molecule (IN blood group)): Non-small cell lung cancer, cell stemness(+);biomarker(+);WNT signaling pathway(+);cell proliferation(+);apoptosis process(-);cell cycle(+); PMID 30291867
- FN1 (fibronectin 1): Papillary thyroid carcinoma, ceRNA(miR-101-3p), PI3K/AKT signaling pathway(+);chemosensitivity(-); PMID 30596336
- ACSL4 (acyl-CoA synthetase long chain family member 4): Non-small cell lung cancer, chemoresistance(+); Prostate cancer, ceRNA(miR-34a-5p,miR-204-5p), cell proliferation(+);cell invasion(+);chemoresistance(+); PMID 33730930, 31672604
- CDK6 (cyclin dependent kinase 6): Laryngeal squamous cell carcinoma, ceRNA(miR-107), tumorigenesis(+); Malignant glioma, ceRNA(miR-139-5p), cell proliferation(+);cell invasion(+);cell migration(+); Colon cancer, ceRNA(miR-495-3p), cell proliferation(+);apoptosis process(-);cell cycle(+); PMID 26822763, 30515782, 31173354
- KLF6 (KLF transcription factor 6): Liver fibrosis, ceRNA(miR-122), fibrotic(+); PMID 28864835
- MIR140 (microRNA 140): Nonalcoholic fatty liver disease, AMPK/SREBP-1 signaling pathway(-);cancer progression(+); PMID 31239155
- MUC5AC (mucin 5AC, oligomeric mucus/gel-forming): Allergic rhinitis, inflammatory response(+);apoptosis process(-); PMID 34672863
- ATG3 (autophagy related 3): Hepatocellular carcinoma, ceRNA(miR-204), cell autophagy(+);chemoresistance(+); PMID 31549407
- SMC1A (structural maintenance of chromosomes 1A): Acute myeloid leukemia, ceRNA(miR-23a-3p), apoptosis process(+);cell proliferation(-); PMID 30246348
- NR4A2 (nuclear receptor subfamily 4 group A member 2): Allergic rhinitis, ceRNA(miR-511), inflammatory response(+);apoptosis process(-); PMID 34672863
- PTEN (phosphatase and tensin homolog): Pre-eclampsia, ceRNA(miR-411-5p), apoptosis process(+);cell proliferation(-);cell invasion(-);cell migration(-); PMID 33876722
- let-7g-5p: Colon cancer, epithelial to mesenchymal transition(-); PMID 34238667
- IGF2 (insulin like growth factor 2): Non-small cell lung cancer, ceRNA(let-7a), cancer progression(+);cell proliferation(+);cell metastasis(+); PMID 29864936
- CCNE1 (cyclin E1): Triple-negative breast cancer, cell proliferation(+);cell cycle(+); PMID 30894512
- PRKG1 (protein kinase cGMP-dependent 1): Atherosclerosis, ceRNA(miR-638), cell proliferation(+);apoptosis process(-);AKT/mTOR signaling pathway(+); PMID 32377692
- NANOG (Nanog homeobox): Non-small cell lung cancer, cell stemness(+);biomarker(+);WNT signaling pathway(+);cell proliferation(+);apoptosis process(-);cell cycle(+); PMID 30291867
- MYC (MYC proto-oncogene, bHLH transcription factor): Endometrial adenocarcinoma, cell proliferation(+);cell invasion(+);cell migration(+); PMID 27664948
- KRAS (KRas proto-oncogene, GTPase): Colorectal cancer, ceRNA(miR-193a-3p), tumorigenesis(+); PMID 30575330
- TRAF6 (TNF receptor associated factor 6): Lupus nephritis, ceRNA(miR-146b), cell injury(+);NF-kB signaling pathway(+); Kidney injury, ceRNA(let-7b-5p), cell proliferation(+);apoptosis process(-);inflammatory response(+); Acute-on-chronic liver failure, histone modification, inflammatory response(-); PMID 32710276, 32724027, 31920708
- CXCR4 (C-X-C motif chemokine receptor 4): Retinoblastoma, ceRNA(miR-204), cell growth(+); PMID 30479013
- PLA2G4A (phospholipase A2 group IVA): Osteoarthritis, sponge, cell proliferation(-);apoptosis process(+); PMID 33040229
- TGFB1 (transforming growth factor beta 1): Hepatocellular carcinoma, ceRNA(miR-139-5p), cancer progression(+); Diabetic retinopathy, cell proliferation(-);apoptosis process(+);inflammatory response(+); Osteosarcoma, ceRNA(miR-339-5p), cell proliferation(+);cell motility(+);; PMID 29797561, 32356340, 30203547
- CSF2 (colony stimulating factor 2): Allergic rhinitis, inflammatory response(+);apoptosis process(-); PMID 34672863
- BMP1 (bone morphogenetic protein 1): Osteoporosis, ceRNA(miR-29b-3p), cell differentiation(+); PMID 30638953
- PRKDC (protein kinase, DNA-activated, catalytic subunit): Pancreatic ductal adenocarcinoma, ceRNA(miR-101), tumorigenesis(+); PMID 34405022
- ROCK1 (Rho associated coiled-coil containing protein kinase 1): Gastric cancer, cell proliferation(+);cell migration(+);cell invasion(+); Ovarian cancer, ceRNA(miR-382-3p), cell metastasis(+); Nonalcoholic fatty liver disease, ceRNA(miR-146a-5p), AMPK/SREBP signaling pathway(+);lipid accumulation(+); Endometrial cancer, ceRNA(miR-361), cell metastasis(+);chemoresistance(+);STAT3 signaling pathway(+); PMID 29544562, 29790629, 31484042, 31287002
- APOC4 (apolipoprotein C4): Lipid metabolic disorder, ceRNA(miR-372-3p), lipid homeostasis(-); PMID 33705959
- RRM2 (ribonucleotide reductase regulatory subunit M2): Breast cancer, ceRNA(miR-21), prognosis; PMID 31621912
- ABCG2 (ATP binding cassette subfamily G member 2 (JR blood group)): Non-small cell lung cancer, cell stemness(+);biomarker(+);WNT signaling pathway(+);cell proliferation(+);apoptosis process(-);cell cycle(+); PMID 30291867

Negatively regulated targets (43):
- BACH1 (BTB domain and CNC homolog 1): Colon cancer, epithelial to mesenchymal transition(-); PMID 34238666
- BAX (BCL2 associated X, apoptosis regulator): Lung cancer, AKT/mTOR signaling pathway(+);chemoresistance(+); PMID 30782035
- CASP3 (caspase 3): Triple-negative breast cancer, cell proliferation(+);apoptosis process(-); PMID 30894512
- CD276 (CD276 molecule): Multiple myeloma, ceRNA(miR-214), JAK2/STAT3 signaling pathway(+);macrophage polarization(+); PMID 31731055
- CDH1 (cadherin 1): Cholangiocarcinoma, epigenetic regulation, cell growth(+);cell metastasis(+); Breast cancer, cell proliferation(+);epithelial to mesenchymal transition; PMID 29970216, 28338194
- CDK5R1 (cyclin dependent kinase 5 regulatory subunit 1): Alzheimer's disease, biomarker; PMID 29997370
- GATA3 (GATA binding protein 3): Breast cancer, transcriptional regulation, epithelial to mesenchymal transition(+);cancer progression(+);cell metastasis(+); PMID 28805661
- HAVCR2 (hepatitis A virus cellular receptor 2): Hepatocellular carcinoma, ceRNA(miR-155), apoptosis process(+); PMID 30710754
- miR-101: Cervical cancer, sponge, cell growth(+);cell invasion(+);cancer progression(+); PMID 29207151
- miR-124: Parkinson's disease, cancer progression(+); Retinoblastoma, sponge, cell invasion(+);cell cycle(+);cell cycle(-);tumorigenesis(+); PMID 31228597, 31038819
- miR-128: Breast cancer, sponge, cancer progression(+);cell proliferation(+);cell invasion(+); PMID 28946559
- miR-129: Renal fibrosis, sponge, fibrotic(+);epithelial to mesenchymal transition(+);inflammatory response(+); PMID 32475133
- miR-129-5p: Breast cancer, DNA methylation, tumorigenesis(+); Epilepsy, inflammatory response(+); PMID 27556296, 31948324
- miR-146b-5p: Breast cancer, sponge, cell proliferation(+);cell invasion(+);cell migration(+); PMID 32801860
- miR-153-3p: Non-small cell lung cancer, sponge, cell proliferation(+);cell migration(+);cell invasion(+);apoptosis process(-);WNT/beta-catenin signaling pathway(+); PMID 32380843
- miR-16: Polycystic ovary syndrome, sponge, cell proliferation(+);apoptosis process(-); PMID 32222120
- miR-181a-5p: Lung cancer, sponse, cell proliferation;cell invasion;cell metastasis;apoptosis process; PMID 30417217
- miR-181d-5p: Atherosclerotic coronary heart disease, apoptosis process(-);cell proliferation(+); PMID 31352814
- miR-193a-3p: Colorectal cancer, sponge, cell proliferation(+);cell invasion(+);apoptosis process(-);tumorigenesis(+); PMID 30407674
- miR-194: Osteosarcoma, sponge, cell proliferation(+);cell invasion(+);apoptosis process(-); PMID 29047232
- miR-194-5p: Malignant glioma, sponge, AKT- FGF-2/TGF-beta/VEGF signaling pathway(-); PMID 31438982
- miR-205-5p: Hypertensive disorder, interact with protein, cell proliferation(+);cell invasion(+); PMID 34101306
- miR-27a-3p: Kidney injury, apoptosis process(+); PMID 31090110
- miR-29a-3p: Laryngeal carcinoma, sponge, cell growth(+);cell invasion(+); PMID 31364125
- miR-324-3p: Polycystic ovary syndrome, sponge, cell proliferation(+);apoptosis process(-); PMID 32222120
- miR-335-5p: Gastric cancer, cell proliferation(+);cell migration(+);cell invasion(+); PMID 29544562
- miR-342-3p: Atherosclerosis, transcriptional regulation, inflammatory response(+); PMID 30259979
- miR-34a-5p: Nasopharynx carcinoma, sponge, cell proliferation(+);cell invasion(+);cell migration(+);epithelial to mesenchymal transition(+);WNT/beta-catenin signaling pathway(+);; PMID 30900419
- miR-377-3p: Lung cancer, sponse, cell proliferation;cell invasion;cell metastasis;apoptosis process; PMID 30417217
- miR-506-3p: Pancreatic cancer, sponge, cell proliferation(+);apoptosis process(-); PMID 27888106
- miR-613: Hepatocellular carcinoma, sponge, cell proliferation(+);cell invasion(+); PMID 28783584
- miR-98-5p: Lung cancer, sponse, cell proliferation;cell invasion;cell metastasis;apoptosis process; PMID 30417217
- MIR107 (microRNA 107): Alzheimer's disease, sponge, cell injury(+); PMID 31250578
- MIR146B (microRNA 146b): Pneumonia, sponge, cell growth(-);apoptosis process(+); PMID 33978942
- MIR204 (microRNA 204): Kidney injury, sponge, NF-kB signaling pathway(+); PMID 29669307
- MIR214 (microRNA 214): Thyroid carcinoma, cancer progression(+); PMID 28000845
- MIR361 (microRNA 361): Endometrial cancer, sponge, cell metastasis(+);chemoresistance(+);STAT3 signaling pathway(+); PMID 31287002
- MIR483 (microRNA 483): Polycystic ovary syndrome, sponge, cell proliferation(+);apoptosis process(-); PMID 32222120
- MIR499B (microRNA 499b): Lung cancer, sponse, cell proliferation;cell invasion;cell metastasis;apoptosis process; PMID 30417217
- MIR506 (microRNA 506): Ovarian cancer, sponge, cell proliferation(+);cell migration(+); PMID 30154460
- MIR92B (microRNA 92b): Malignant glioma, cell proliferation(-);apoptosis process(+); PMID 31933377
- NLRP3 (NLR family pyrin domain containing 3): Inflammation, cell autophagy(+); PMID 33416115
- RTCB (RNA 2',3'-cyclic phosphate and 5'-OH ligase): Breast cancer, interact with protein, cell proliferation(+);cell invasion(+);cell migration(+); PMID 32273717

Targets reported both ways (2):
- SOX13 (SRY-box transcription factor 13): Multiple myeloma, cell proliferation(+);PI3K/AKT signaling pathway(+); Multiple myeloma, cell proliferation(+);apoptosis process(-);cell cycle(+);PI3K/AKT signaling pathway(+); PMID 30338809
- BCL2 (BCL2 apoptosis regulator): Osteosarcoma, ceRNA(miR-34c), chemoresistance(+); Lung cancer, AKT/mTOR signaling pathway(+);chemoresistance(+); Intervertebral disk degeneration, ceRNA(miR-195a), apoptosis process(+); PMID 29654165, 30782035, 32850952

Targets, other relation (5):
- PGAM1 (phosphoglycerate mutase 1): Breast cancer, interact with protein, cell growth(+);cell metastasis(+); PMID 34879239
- SIN3A (SIN3 transcription regulator family member A): Breast cancer, interact with protein, epithelial to mesenchymal transition(+);cell migration(+);cell metastasis(+); PMID 28805661
- ENO1 (enolase 1): Breast cancer, interact with protein, cell growth(+);cell metastasis(+); PMID 34879239
- PGK1 (phosphoglycerate kinase 1): Breast cancer, interact with protein, cell growth(+);cell metastasis(+); PMID 34879239
- DDX5 (DEAD-box helicase 5): Colorectal cancer, protein stability, cancer progression(+);WNT/beta-catenin signaling pathway(+); PMID 30185232

Regulator (lncRNA or gene): NEAT1 (nuclear paraspeckle assembly transcript 1)
